Organism: Homo sapiens
Source: Enrichr library ARCHS4 TFs Coexp
Set type: genes whose expression correlates most with the named gene across public RNA-seq samples
Resource: http://amp.pharm.mssm.edu/archs4

Genes (299):
TRAPPC3L, ASB4, REV3L, AC024560.3, KLF8, ZNF445, FAM241A, APOL4, FOXL2NB, OLA1P3, STK33, SHC4, MBD5, SULT1C5P, KCNE4, ODF2L, CSPG4P12, WTIP, CFAP69, ERVW-1, TEX35, NFX1, KCNC4, ALG11, OPHN1,
SFXN2, USP33, GNRHR2, PKD1L2, DRC8, TRIM4, BMS1P17, PRDM7, WFDC1, ANKRD36BP2, RSPRY1, CA5B, RP11-9J18.1, AL354822.1, FAM47E, STARD9, RP5-1000K24.2, NAV3, FOXD4L5, FCRL5, CYP46A1, CACNB4, ARHGAP28, FRK, AP002962.1,
GADL1, RPS6KA5, CYP3A5, ZNF471, SUCLG2P4, SHPRH, CCDC144A, CNKSR3, TMEM45A, CNTNAP3B, MPV17L, ANKRD20A3P, CCDC144BP, DNAJC10, POLR2J3, TMC2, ADAMTSL3, WDPCP, DYNAP, RP11-386I23.1, ZNF670-ZNF695, EPB41L4A, RP11-455G16.1, WHAMMP3, TOGARAM2,
CTD-2554C21.2, ACOT11, RP11-153M7.3, ATP5F1AP10, VPS13B, CCDC125, KLRD1, RP11-646I6.3, REDIC1, ANKEF1, KIR3DX1, RPAP2, C12orf76, BCLAF3, DPY19L2P2, PLEKHA5, EPPIN, DNM1P51, SLFN12L, CRYBB2P1, SZT2, ANKRD20A19P, ZNF814, RP11-307A17.2, RP11-484L7.2,
OR2A9P, SCART1, CECR7, NOPCHAP1, CSTPP1, NEDD4, RP11-124L9.2, FGGY, ZNF347, DMAC2L, RP11-308D16.2, POTEC, B4GALNT2, NXNL2, TCTN1, C2orf81, GYG2P1, TMEM192, GSTO2, MAB21L3, TFPI, SLC14A2, RP11-526A4.1, GLB1L3, INTU,
SPTLC3, POU5F2, TPTE2P2, RDH16, ABCA9, GSTM2, ZDHHC15, BLOC1S6, AGO3, BEND6, RP5-1063M23.3, TPH2, ZNF780A, ASPA, PARP15, GOLGA2P11, ZC3H11D, CA5A, EFCAB5, UGGT2, ROCK1P1, HELB, CFAP92, TEX9, EFCAB6,
LCLAT1, ORC4, RASEF, OPRM1, FSIP2, RPS4XP5, RP11-574M7.1, PATE4, TIGD1, NPFFR1, CFAP54, FNTA, CYSLTR1, PPIAL4G, RPSAP41, FTO, CEP43, STK3, ANKLE1, AKR1B15, KCNV1, ATXN3, HTN3, HSD17B2, TMEM182,
MYORG, ZNF480, GK5, ASB3, CCDC171, HTN1, HYKK, FGF13, SMAD2, LDHAL6CP, PRDM5, INO80C, PCDHA4, CCDC30, DELEC1, GALR1, HTRA4, FAM221A, SSTR2, RAD51D, MORC4, FAM228B, IQCF3, RP11-453N18.1, KIAA1328,
C2orf92, HLA-L, ZSCAN30, LINC02898, FAM111B, KYNU, ZNF562, RP11-536C10.3, DDHD1, PEAK1, CCDC90B, FBXO15, AL023806.1, AP4S1, PUS7L, ZNF621, SULT1B1, RP11-169L17.3, MGAT4C, C4orf36, RGPD5, PPP5D1P, KCNB1, GPR137C, CDKL5,
TTC34, MDM4, ZNF280D, ZNF519, SLC35E3, TMEM116, ARL17A, EFHC1, SFT2D2, RP11-10O17.1, TMEM212, TCAF2, CMSS1, MCF2L2, HLA-DQA1, SPATA6L, OR11A1, CTD-2311M21.2, GLIPR1L2, NPAP1, XRCC2, ZNF37BP, CAPS2, C12orf60, FBXL2,
TMC3, EFCAB3, ALPK1, ZNF26, CCDC148, UTS2B, RP11-47I22.4, ZNF506, MYLK3, RP11-74M13.4, IGFL4, C4BPB, AC008072.1, MTRFR, ANKRD36, REL, MIPOL1, ASTN2, CCDC122, HNRNPA1P54, CCDC169, CLN5, SLC22A25, GOLGA2P5, EFCAB12,
ZNF891, TPTEP1, PGBD2, CYB5R5, RP11-749H20.3, TTC7B, ZNF333, ATP9B, SRD5A1, LINC00680, MMS22L, SHISA9, XAF1, KIAA2012, CFLAR, PCSK5, ATP10B, LHFPL5, ABCC9, CYB5R4, N4BP2L2, MTAP, UNC80, REXO1L1P

Set: ZNF37A human tf ARCHS4 coexpression
